Organism: Homo sapiens
Source: miEAA, miRTarBase mature

microRNAs (32):
hsa-miR-155-5p, hsa-miR-15b-5p, hsa-miR-1827, hsa-miR-204-5p, hsa-miR-211-5p, hsa-miR-3929, hsa-miR-4287, hsa-miR-4469, hsa-miR-4478, hsa-miR-4639-5p, hsa-miR-4649-3p, hsa-miR-4685-3p, hsa-miR-4722-5p, hsa-miR-4768-3p, hsa-miR-485-5p, hsa-miR-490-3p, hsa-miR-548b-3p, hsa-miR-5690, hsa-miR-578, hsa-miR-665, hsa-miR-6746-5p, hsa-miR-6771-5p, hsa-miR-6808-5p, hsa-miR-6832-3p, hsa-miR-6845-3p,
hsa-miR-6867-3p, hsa-miR-6884-5p, hsa-miR-6893-5p, hsa-miR-7113-3p, hsa-miR-7160-5p, hsa-miR-7977, hsa-miR-940

microRNA set: PATJ
